Set: u6 snrnp
Species: Homo sapiens
Database: Harmonizome dataset COMPARTMENTS Text-mining Protein Localization Evidence Scores
Description: A ribonucleoprotein complex that contains small nuclear RNA U6. (Gene Ontology, GO_0005688)
Set type: cellular component
Association: protein-cellular component associations from automated text-mining of biomedical literature
Measurement: association by text-mining

Genes (22):
- LSM2 (LSM2 homolog, U6 small nuclear RNA and mRNA degradation associated)
- SART3 (spliceosome associated factor 3, U4/U6 recycling protein)
- DDX23 (DEAD-box helicase 23)
- LSM3 (LSM3 homolog, U6 small nuclear RNA and mRNA degradation associated)
- NAA38 (N-alpha-acetyltransferase 38, NatC auxiliary subunit)
- LSM6 (LSM6 homolog, U6 small nuclear RNA and mRNA degradation associated)
- USB1 (U6 snRNA biogenesis phosphodiesterase 1)
- LSM4 (LSM4 homolog, U6 small nuclear RNA and mRNA degradation associated)
- SKIC2 (SKI2 subunit of superkiller complex)
- SF3A1 (splicing factor 3a subunit 1)
- CBS (cystathionine beta-synthase)
- COIL (coilin)
- SNRPD1 (small nuclear ribonucleoprotein D1 polypeptide)
- TXNL4B (thioredoxin like 4B)
- SSB (small RNA binding exonuclease protection factor La)
- RRM2 (ribonucleotide reductase regulatory subunit M2)
- TPM2 (tropomyosin 2)
- RRM1 (ribonucleotide reductase catalytic subunit M1)
- LATS1 (large tumor suppressor kinase 1)
- FGFR2 (fibroblast growth factor receptor 2)
- DDX19B (DEAD-box helicase 19B)
- FGFR1 (fibroblast growth factor receptor 1)
